Organism: Caenorhabditis elegans
Source: Gene Ontology annotations
Aspect: molecular function
Evidence codes: IBA biological aspect of ancestor

Genes annotated directly (1):
- pgm-2 (PGM_PMM_I domain-containing protein;Phosphoglucomutase-2): enables, IBA

GO term: phosphopentomutase activity
Catalysis of the reaction: D-ribose 1-phosphate = D-ribose 5-phosphate. Also converts 2-deoxy-alpha-D-ribose 1-phosphate into 2-deoxy-D-ribose 5-phosphate.
Identifier: GO:0008973
Parent terms: is a intramolecular phosphotransferase activity
